Breast_Bertucci06_534genes
Homo sapiens, GeneSigDB

Suppl. Table 3: List of 534 probe sets significantly differentially expressed between medullary and ductal basal breast cancers. Probe sets are ordered according to decreasing DS (discriminating score).

Tissue: Breast
Study organism: Human
Platform: affy_U133Plus2
Source paper: PMID 16651414, Supp31

Genes (386):
ABC12-49244600F4.3, ABCA3, ABCC4, AC008074.1, AC027612.6, AC124303.3, AC131025.8, ACSL3, ACSL5, ACTA2, ACTG2, ACTN1, ACVR1, ADAM12, ADAM8, ADAMTS12, ADORA2A, AFG2B, AGMAT, AGPAT2, AHNAK, AIFM2, AIM2, ANKRD22, ANO1,
ANXA7, AOC3, AOPEP, AP000689.8, APOE, AQP1, ASPHD2, ATL1, ATP13A4, ATP8A1, ATXN7, BGN, BIRC3, BMAL2, BOC, BTN3A1, BTN3A3, BUB3, C1orf116, C1orf174, C1RL, C1S, C2CD2, C9orf72, CACHD1,
CADM1, CALD1, CALHM6, CAPN2, CARD19, CASP10, CASS4, CAV1, CAVIN1, CBS, CCDC15, CCDC69, CCDC88C, CD274, CD38, CD81, CDCA3, CDCP1, CEBPD, CENPA, CEP41, CEP55, CGAS, CHCHD1, CHMP3,
CLEC2D, CLEC7A, CNIH3, CNN2, CNPY4, COL8A1, COPS8, COPZ2, CTNND2, CTSS, CUL2, CX3CR1, CYBA, DAAM1, DACT3, DAZAP1, DDAH1, DDR2, DDX50, DESI1, DHX34, DIPK1B, DLC1, DNAAF9, DNAJC9,
DRAM1, DRC9, DTX3L, E2F5, ECE2, EDN2, EDNRA, EFNA3, ELAPOR2, ELL, EMC3, ENDOD1, ENPP1, EPB41, EPHA3, ERAP1, ERBB4, ERO1B, ETV6, ETV7, EXTL2, FAM53B, FAP, FBL, FBRSL1,
FBXL14, FBXO32, FBXW2, FERMT2, FERRY3, FHL1, FKBP9P1, FLNA, FLNC, FOXJ2, FOXM1, FSTL1, GABBR1, GABPB1, GALM, GBP4, GBP5, GLRX, GPC1, GRK3, GRWD1, GSTA1, GTF2I, GTSE1, GYG1,
GZMA, H19, H2AC6, H2AC8, H4C12, H4C8, HCP5, HEATR1, HERPUD1, HSH2D, HSPA4, HSPG2, ICAM1, IFI30, IGLC2, IGLJ3, IGLL5, IL12RB1, IL15, IL15RA, IL27RA, IL32, INTS13, IRAG1, IRF1,
ISCU, ITGB5, ITGB7, KANK2, KATNAL1, KBTBD8, KCNMB1, KCTD1, KIDINS220, KLHDC10, KLRC1, LAG3, LAMA2, LAP3, LARS1, LGR6, LIMS2, LIN28A, LINC00312, M6PR, MAGI3, MAGOHB, MAP2K1, MAPK7, MBOAT2,
MCM10, MCMBP, MDFI, ME2, MICB, MIMS2, MINPP1, MIR155, MKI67, MMGT1, MPRIP, MRTO4, MSRB3, MTSS1, MXRA7, MXRA8, MYH10, MYH9, MYL9, MYLK, MYNN, MYO7A, NAV3, NBN, NCF1,
NCOA1, NDUFV1, NFE2L3, NFKB2, NFKBIE, NME3, NME7, NOC3L, NOP16, NOP2, NOSTRIN, NPR2, NPR3, NR1H3, NSMCE4A, NUP93, OBSL1, OR2I1, PALM2AKAP2, PANX1, PARP8, PARVA, PARVB, PCDH18, PCOLCE2,
PCSK6, PCSK7, PDE5A, PDGFD, PERP, PHB2, PHF19, PICALM, PIM2, PLCL2, PLGRKT, PLSCR3, PNKD, POGLUT1, PPA1, PPIF, PPP1R15B, PPP1R1B, PQBP1, PRICKLE1, PRR13, PSAP, PSMA5, PSMB10, PSMB2,
PSMB8, PSMB9, PSMG4, PTPN21, PTPN6, PTPRZ1, PUS1, RABGAP1, RAP2B, RARS1, RASGEF1A, RCAN1, RCL1, RELB, RFLNB, RFX5, RGS1, RGS4, RGS5, RILPL2, RIMKLB, RIT1, RNF207, RP11-277L2.2, RP11-305O6.3,
RP11-3N2.1, RP11-548B3.3, RP11-551L14.1, RP11-691N7.6, RP11-701H24.2, RPS21, RTN4, RUNX1, SAV1, SCML1, SEC23IP, SEMA5A, SGPL1, SH3PXD2A, SIAH2, SKAP1, SLC2A6, SLC4A1AP, SLC4A3, SLC7A1, SLIT3, SMIM10L2A, SMTN, SNAI2, SNORA16A,
SNURF, SNX21, SOCS3, SOD2, SORT1, SPEG, SPOCK1, SPRED2, SRGN, SRPX2, STAMBPL1, STARD13, STAT1, STYK1, TAGAP, TAGLN, TAP1, TAPBPL, TCOF1, TEAD4, TGFB1I1, THBS4, TIAL1, TIMP3, TLN2,
TLR2, TMEM134, TMEM192, TMEM61, TNFAIP2, TNFRSF14, TNFRSF1B, TOP6BL, TPM2, TRABD, TRAF3, TRAFD1, TREX1, TTC28, TTC3, TUBG2, TYMP, TYSND1, U47924.19, UACA, VCAM1, VPS37D, VSNL1, WARS1, XPNPEP1,
XXBAC-BPG246D15.9, YBX3, ZBTB43, ZCCHC24, ZCCHC9, ZFP42, ZFYVE1, ZMIZ2, ZNF385D, ZNF512B, ZNF625
